Organism: Rattus norvegicus
Source: miEAA, GO Annotations indirect mature

microRNAs (22):
- rno-let-7e-5p
- rno-miR-350
- rno-miR-542-3p
- rno-let-7d-3p
- rno-miR-133a-3p
- rno-miR-27a-3p
- rno-let-7a-5p
- rno-miR-26b-5p
- rno-miR-30c-5p
- rno-miR-133b-3p
- rno-miR-29a-3p
- rno-miR-146a-5p
- rno-miR-494-3p
- rno-miR-30c-1-3p
- rno-miR-24-3p
- rno-miR-290
- rno-miR-21-5p
- rno-miR-193b-3p
- rno-miR-143-3p
- rno-miR-29b-1-5p
- rno-let-7d-5p
- rno-miR-22-5p

microRNA set: intracellular signal transduction (GO:0035556)
